Organism: Saccharomyces cerevisiae S288C
Source: Saccharomyces Genome Database phenotype annotations

Genes whose perturbation gives this phenotype (1):
- CCS1 (copper chaperone CCS1): null, classical genetics PMID:18977757

Phenotype: auxotrophy (lysine | methionine)
Parent terms: is a auxotrophy
